Pseudobulbar signs
Homo sapiens, DisGeNET, all sources

UMLS: C1838579
Class: Sign or Symptom

Score 0.1 to 0.3 (6):
DNMT1, GM2A, HTRA1, SPG7, AP4M1, ADSS1

Score below 0.1, mostly text-mined (1):
- SHC2 (SHC adaptor protein 2)
